microRNA set: Bromocriptine
Species: Homo sapiens
Database: miEAA, SM2miR mature

microRNAs (4):
hsa-miR-206, hsa-miR-516b-5p, hsa-miR-550a-3p, hsa-miR-671-5p
